Organism: Homo sapiens
Source: Harmonizome dataset TISSUES Text-mining Tissue Protein Expression Evidence Scores
Set type: tissue
Association: protein-tissue associations from automated text-mining of biomedical literature
Measurement: association by text-mining

Genes (1506):
INS, TGFB1, IGF1, FN1, IL1B, FGF2, TNF, AKT1, NGF, POMC, TP53, CASP3, ALB, ALPL, ALPG, ALPP, TF, GCG, IL6, JUN, CFTR, PRL, FOS, TAT, CYP1A1,
DNAH8, CYP2B6, GFAP, PTH, GLB1, SOD2, ESR1, GLUL, SST, FGF1, KNG1, GNRH1, TERT, ADCY2, IL1A, BDNF, CYP1A2, BGLAP, TRH, NES, CYP3A4, CAT, GJA1, NPPA, CD44,
MMP2, ICAM1, NR1I2, CD34, PTGS2, HSD3B1, CDKN2A, CD4, INSR, TH, HRAS, EDN1, SRC, CREB1, MBP, ANXA5, NR3C1, MMP9, STAR, CALM3, CALM2, CALM1, TJP1, EGFR, BAX,
MAP2, CSF2, AHR, CCND1, HSPA4, PPARG, THY1, PPIG, TG, AR, FGF7, ACTG1, MTOR, IGFBP3, TLR4, ACTB, CCR5, GHRH, CDH1, AFP, CASP8, VWF, CRH, GDNF, BMP2,
F8, ENO2, CXCL8, PLG, PLA2G1B, LEP, KRT18, HGF, IGFBP1, GAPDH, TGFB2, CCL2, VEGFA, MET, SPP1, PARP1, VIP, MAPK8, TGFB3, MAPK3, CCN2, PCNA, ACAN, OCLN, CDKN1A,
GPX1, CALCA, HBEGF, VCAM1, GPX5, PKM, IGFBP2, PKLR, GSTA1, GPX4, CDK4, DECR1, PROM1, GSTA4, MMP1, TAC1, ESR2, HMOX1, SYP, RB1, TLR2, GCK, GSTA2, PGR, GSTA3,
P2RY2, IGFBP5, STAT3, CYP2C9, NR1I3, TIMP1, ADCYAP1, MYOD1, BCL2L1, PLAU, CXCL10, FST, LPL, ODC1, JAK2, ACHE, DNTT, VDR, PDGFB, NTF3, NOS3, PTGDS, ZHX2, GALC, MDM2,
PYGB, CSN1S1, PYGL, RNASEH2A, H2AX, PYGM, TRPC1, CDK2, APOE, PPARA, APOB, ACP3, MYC, CASP9, NPS, TICAM2, IL2, IGF2, RAC3, HDAC9, GSR, TNFSF10, MUC5B, RAC1, CYP2E1,
NANOG, BMP7, GGT1, SERPINE1, TFRC, G6PD, MYOG, VCL, NPR1, IL4, IFNA1, STAT1, TIMP2, NGFR, IRS1, CCND3, GUCY2C, CAV1, FGFR2, RUNX2, CLDN7, AVP, HSD11B1, MAPT, UCP1,
CHAT, MRAP, RLBP1, BCL2L11, CXCL12, SMAD2, HIF1A, SLC2A1, NT5E, PENK, REN, ADAT2, PSMC6, COL1A2, NPY, FGFR1, ERBB4, ABCB1, CLDN1, CNTF, MMP3, PLK1, NTS, ERBB3, SPARC,
CDC42, FASLG, CYP1B1, NFKBIA, PLAT, JAK1, CCNT1, EDNRA, EDN3, AKR1B1, SOX9, GSK3B, HSP90AA1, KRT13, ERBB2, GRIN2A, CYP27B1, PXN, PTHLH, COL1A1, BCL2, TUBA1A, CNP, ACE, TNC,
GRIN2B, F2RL1, KRT7, CHGA, SLC1A3, GRM1, CHRNA4, FLT1, SP7, GSTP1, HBA1, EREG, HBA2, HLA-B, SP1, EGR1, ABCG2, FSHR, NOS2, GRM5, SSTR2, GJB1, MAPK14, DES, GATA4,
PGF, ALAS1, APP, ALAS2, MMP13, HMGCR, SSTR5, SEBOX, DNAJB11, TDO2, KRT8, ZFR, PRKAR2B, MBTPS1, SOX2, TBX1, SLC8A1, CARD17P, IBSP, SSTR1, ADRB2, ATM, SLC1A2, CDKN1B, TSPO,
PTEN, MGAM, SELE, HSD17B1P1, OSM, BMP4, CYP19A1, CYP21A2, DCN, UCP2, NCAM1, IL3, IGFBP4, PTGS1, MYH11, HPRT1, LDLR, SHH, CCL3, CFAP52, BMI1, IRS2, RET, ERVW-1, MYEF2,
PDE4A, ATP1B1, FURIN, FASN, TLR3, MARVELD2, CYP2A6, NF2, CYP2C19, KRAS, F2R, GRP, UGT1A1, SCARB1, TYR, HSPA8, PTPA, TGFBR2, MYF5, CALB1, CYP7A1, MYH6, AQP4, TNFRSF11B, NR5A1,
CEBPB, PRNP, RYR1, GAST, LEPR, AGTR1, TRNAU1AP, GOT2, SLC29A1, TRPC6, FTL, MAPK9, NME1-NME2, RPS6KB1, PNMT, IGF1R, NOG, AIFM1, XIAP, CTSS, SMAD3, CSH2, CD40, RHBDF2, AGT,
TLR9, HLA-G, GGT2P, CNR1, NPPC, CTSD, CLDN5, CSN2, NR3C2, NMNAT2, H3-3B, H3-3A, CYP2C8, UGT1A5, CAMP, BIRC5, HSF1, CCR8, RPE65, CCL5, CTSB, DNM2, CDK5, NTF4, H3-7,
APOA1, PTGES, UGT1A9, MAP1B, UGT1A4, PRLH, ADA, UGT1A7, IVL, MAP4, ME3, CCND2, CXADR, PTGER4, GLS2, IFNB1, ACLY, CAMK2G, ABCC1, CCR3, EDNRB, SLC16A7, KRT19, CDH2, GLS,
FTH1, TRPV5, FGF9, CDK9, KRT39, NF1, EIF2AK3, TPO, ITGB1, NOTCH1, LPA, FDX1, ME2, SDC2, UGT1A10, RARA, TYRO3, UGT1A8, DRD2, KRT14, HPGDS, STAT6, TLR1, MGP, ELANE,
ITGA2, CLCN3, GHRL, SDS, GAD2, HPR, TRPV1, TAP1, CCL13, NME2, PIM2, CA2, PC, AREG, KITLG, CSH1, TSHR, SLC35A2, DBH, PRKDC, DHRS9, CD24, CD68, CASR, ME1,
GUSB, MYOC, HSD11B2, LPO, HP, ECE1, ITGA6, MYO7A, ABL1, POU5F1, PLCG1, ABCC3, FADD, EIF4EBP1, STIM1, KDR, MMP14, FLT3, MCAM, MAPK1, NID1, P2RX7, TNFRSF1A, PTN, UGT1A6,
RPS6, CFD, CD86, CGB3, CGB8, RXRA, IAPP, SOCS3, THBS1, GRIA1, TFG, SLC35G2, HNF4A, DSP, PTPN11, AKR1C3, NRTN, NDUFB11, KLK3, DEFB4A, OXTR, PCLAF, QRICH2, CYP17A1, EPO,
GRB2, GCLC, BRCA1, DMTF1, SLC29A2, EHHADH, KCNH6, MYD88, SRSF1, H4C3, H4C2, H4C1, H4C6, H4C5, H4C4, H4C12, H4C11, H4C9, H4C8, H4C15, H4C14, GABBR1, H4C13, DMD, TGFBR1,
H4C16, ARRB1, IRX2, GPER1, MUC1, PRKN, FGFR3, CRYAB, MYLK, TRPV6, MITF, BMP6, TAFA1, MYB, PRIMPOL, RNGTT, BCKDHB, SLC25A36, LHCGR, HNF1A, PPARD, PIM3, CRYGS, IRF3, INSL3,
GOT1, G6PC1, PDGFRB, CCR2, ORAI1, IRF6, NFAT5, PDYN, LIPE, TMEM9B, PLEKHA8, PAM, PI3, AFM, GNA15, ZNF654, INHA, CEBPD, UGT1A3, IL7, IL10, SLC5A5, CTSL, HK1, CGB7,
CLCA4, GNA11, TPM1, WNT3A, KRT3, USF2, CGB5, THRSP, CDK1, ABCC4, CXCR4, YWHAG, CAV2, EPOR, PPP1R12A, NRG1, CALD1, SCG2, ANPEP, HBG2, NECTIN1, ADM, SSTR3, SREBF1, SLC22A1,
ITGAM, TIMP3, LALBA, PLP2, CD19, GLI1, FLG, GJB2, NOX1, FOXO3, BMP3, KRT10, C3orf38, TRPC4, FOXO1, RELA, FLI1, SMAD7, CMKLR2, IL4R, ATP11A, HBE1, CLCA2, CRYZ, GCGR,
FUT4, CLCA1, MIXL1, COPB2, CASP6, AOC3, KRT27, AQP1, NPR3, THPO, CDH5, PTCH1, ERG, SUCLG2, INSL4, C1QTNF8, LDHA, CALCR, SLC16A3, TLR7, BMPR2, BACE1, MSLN, EVPL, GNRHR,
OPRM1, FABP4, NOX4, FFAR1, TRPC5, CYP11A1, MRTFA, GPR15, OLR1, TYRP1, APOBEC3A, GRM2, ILK, GNRH2, SLC24A3, VDAC3, VCAN, SLC1A5, FXN, RAMP3, SRR, CAST, LYZ, SCGB3A2, MT2A,
TRPM7, FOXM1, CALCRL, IRF7, HTR1A, CALB2, RNF182, TRIM11, PTPN12, BYSL, CP, THBD, CACNA1S, LAYN, PGK1, DNAJC5, IL13, LY96, CYP11B2, CD80, CXCL9, SIRT1, PSEN1, MCM8, HLA-E,
CASQ1, CYP2D7, ITGB4, CD9, MRS2, MX1, MYF6, XBP1, MIR93, ATP5MF, TRPC3, CASQ2, MAPK11, NQO1, COL2A1, ATP2B1, PLA2G4A, CLDN3, EZR, DKK1, SLC6A7, ATF3, SDC3, BTC, PANX1,
CXCL11, ORC2, TOP1, PTPRZ1, S100B, TXN, CD40LG, CYP2D6, LTF, RAC2, NKX2-1, SLC16A4, TRIM5, PPP1R3C, TSHB, KCNMA1, FGFR1OP2, FPR2, SCNN1A, GHR, ITGB3, POU5F1B, SLC30A1, RIGI, TRPV4,
UCN, NOS1, SDC1, MAG, CTSE, PIGR, ADRB1, HPX, UCP3, CTBS, CRKL, CCL20, CHKA, MAP2K1, DRC2, KLF12, NUSAP1, CYP24A1, ELAVL3, SLC12A6, KLF8, MMP25, CDC23, PAPPA, NR2F2,
MYCN, MAD2L2, VAMP2, ATP2A2, GATA2, PLD2, PDGFA, STC1, MARVELD3, CCK, KLF4, HBP1, MSX2, SORD, MARCKS, FBP1, GSK3A, MYO5A, RAMP2, DDIT3, AXL, RAMP1, ACE2, NRAS, EDA,
CADM1, FDFT1, CHEK1, MAOB, TPST2, SERPINH1, CX3CR1, ADAMTS3, TTR, LMNA, THRA, RPLP1, MC2R, SNU13, ADORA1, CREBBP, DIABLO, WT1, DNAJA2, RBP3, CSN3, WNT5A, LCN2, NR2F1, SLC2A13,
TJAP1, CXCL2, MPL, GAS6, NR0B1, PPIF, AKR1C2, PTPRD, PDE7A, PRPF8, TJP2, GDA, GPHN, ITFG1, RCVRN, IDE, AQP3, CBLN1, EZH2, MRE11, CTSK, SNED1, ASIC1, SERPINA1, SFRP2,
POLI, N4BP1, DGCR8, GAP43, DUS4L, NPPB, PTGIR, PTPN1, GRIN2D, ST8SIA2, APOA2, MCM7, PTH1R, CDO1, PSPN, ACVR1, TRPM8, HAS1, CHI3L1, CSNK2A1, BST2, TNNT2, NHERF1, CSF1R, SNAP23,
APOBEC3G, BIRC3, PDE5A, PAPSS1, FGFR4, MSTN, CDKN2B, CNTN6, ANXA4, IGF2R, TTN, NEBL, LRRN4, WNT2, ATP5MG, RBFOX3, DAXX, IL18, MAOA, CYSLTR2, PSEN2, HES6, GAL, AQP5, PDGFRA,
ADD1, UGCG, DNMT1, ELF3, ID1, CDKN2AIP, VIPR1, CLDN4, FUS, GJC1, PSENEN, TTLL7, CXCL1, TLR8, RASA1, BCHE, GRK2, FLOT2, SERPINE2, MAFB, LTA, ANO1, PLEK, SGK1, SLC26A4,
HTT, LAP3, PRPF31, FBLL1, ZMYM2, ADAM17, IGFBP7, MYOM2, IDO1, IFNL1, S100A2, ADRB3, DCTN5, ARR3, ITGB6, DIO1, JAG1, DSPP, OGT, C5AR1, FANCD2, DNMT3B, F3, ACOX1, CD46,
ORAI3, AURKB, CYLD, CYP11B1, DPP4, RAB27A, GRM4, RAD51, JAK3, REG1A, CCL26, RBP1, ABCA1, RARS1, LGALS4, GDF9, ETS1, C3, FYN, ADRA1D, ASPH, KRT26, CXCR3, CSF3R, SCN3A,
CAPN13, GH1, MANEAL, IGFBP6, SLC4A4, DIO2, MOSPD1, CD38, CRHBP, TRPA1, ARRB2, LRP2, TLR5, ITGA4, ENPP2, MMP7, CCN1, PROK1, DOCK3, CLTA, TNNI1, ADAMTS4, ITGA5, SULT2A1, MYBPH,
MAF, CFH, SMC2, CLU, PTPN3, SMPD2, MRPS7, HP1BP3, PEA15, REL, HCFC1, MBTPS2, CCL11, KRT12, MAGEA3, TGIF1, ITGB8, HLA-C, PLP1, ASB9, UTS2, DLK1, MYEOV, SSR2, RHOB,
GMNN, ERF, SRF, CRNKL1, RUNX1, NPC2, NMU, DHCR24, MMP16, RXFP1, UBIAD1, SLC6A4, BTK, MAP2K3, ACIN1, APLP2, HLA-A, PPWD1, NUCLEOLIN, GFI1B, TAGLN, PKD1, SLPI, BEND3, EPHB4,
ITPR1, PDK2, NOD1, GP2, CCNB1, IL1RN, SCARB2, NEFH, PTK2, ADAMTS1, RARB, MVK, SPHK1, CD59, CAV3, ACTC1, PDE1C, TRHDE, SOST, CYP4A11, PDE1A, DNASE1, SLC25A20, CTRL, SPG7,
PLIN1, NOTCH2NLA, SLC5A2, STX1A, GPR68, OTUD7B, TNFSF11, ACVR1B, PPIA, GSTM2, GDF5, NOTCH2, DLX1, CHRM3, USF1, SLC24A1, SLC38A2, ZBTB16, EWSR1, SULT1A1, ITGB7, TRPM4, TMEM135, CD36, PNOC,
CES1, IRF1, ABL2, CTCF, ITPR3, PDE4D, CTNNB1, MAPKAPK2, DDC, TNN, SLC24A4, GJB6, ID3, MKNK1, TNRC6B, B3GAT2, ICAM2, DRGX, TAF15, CD58, PAX3, JUND, ROCK1, PAGE4, AKR1C1,
CDKN1C, GFRA4, CS, ADRA2B, ADSL, FOLR1, IL13RA2, HOXA7, KHDC3L, CBY1, ADAM8, PRKG2, PHB1, SFPQ, EPHA8, SERPINB2, DGAT2L6, SCP2, BMP15, FOXL2, SIRAL2, COL4A1, DLX6, RGS16, PRDM14,
TXN2, EPHA5, CHRM1, AMACR, CITED1, GPR39, PRDX3, FZD7, FZD2, FZD4, NTRK2, EPHA3, SALL1, DDX43, GZMB, SMAD6, GCLM, SIX2, NEDD4, CLCN4, TFPI2, ACVR2A, NR5A2, PCSK6, CTAGE1,
COIL, RGS2, EFNA5, EPN1, AMH, ARL13B, PAWR, PTBP1, YY1, TDRD1, MAGEA12, FOXP2, CERT1, PARD3, GTF3C1, RECQL4, RAD17, BLM, USP7, CCDC34, HOXB6, BDP1, LRRC17, LMNB2, MAFK,
PRPF3, WRN, TSPAN31, MOXD1, IFT88, RASEF, CARD9, PML, LRWD1, IL36R, ASZ1, ING1, COL4A2, MRPS15, TRRAP, HOXC6, VSTM1, PTK6, GSTT2, KANK2, DEK, BAGE2, CLOCK, GSTT2B, ODF1,
NKX3-1, PPM1D, CDCA2, MRGBP, AFF4, ZFAND2A, ARRDC3, SMO, CD300C, MEOX2, NFRKB, MGRN1, BCR, RGMB, SERP2, APOBEC3B, PSMB10, KNL1, LIG1, SUMO3, CHM, UNC93B1, HIBCH, HOXA11, UTP3,
SERPINI1, HEXIM1, CHL1, CTTNBP2, GPR22, THBS3, DICER1, HOOK2, SUMO2, SCRG1, CXCR6, MEST, DPY30, C20orf144, DEFB104B, NINL, UPK3B, PAFAH1B2, SEMG1, ARL17B, NBR2, ATRX, ANG, FANCA, PPP1R12C,
TTK, HJURP, CCNL1, FH, KLF2, NPC1, DCSTAMP, NSD2, PPP2R5C, CHAC1, ACOT1, RIPOR2, CX3CL1, ST3GAL4, ROBO2, TRAF4, TRDMT1, PAFAH1B3, PMEL, NPM1, MDM4, CBFA2T3, COG5, RP9, FOSL2,
CLEC4M, SNX5, SEMA3G, IFNAR1, KHDRBS1, P2RX5, CIRBP, RFXAP, DUT, SAP30, DLX5, PVR, RHEB, SLCO1A2, NCAPD2, MIR222, TIPRL, YEATS4, APH1A, ASF1A, CCL1, ARHGAP24, BCAP29, NSMCE2, MAGEA1,
SERPINB9, ADIPOR2, KMT2B, PERP, NUP155, TXNRD2, SMC4, SYK, DHPS, CDK6, HOXB7, GTF2F1, PPM1G, PINK1, CBX1, SAMSN1, IFNAR2, CDT1, CHFR, EP300, TERF1, NOD2, KDM4C, CPE, PLAUR,
PNPLA2, STIP1, TBX3, SREBF2, ROBO1, SYTL2, BIRC2, FOXK2, SFN, MIR221, OSTF1, SHOX, NUCKS1, RPLP2, CREM, MTBP, STS, GFI1, MLLT10, ADIPOR1, ETV6, CIITA, NEFL, EFHD2, SCUBE2,
MSH6, KLF5, CNN2, KRT33A, SMARCA4, PCNP, ATP6V0D2, MAPKAPK5, SIX6, SLC2A11, MCM2, PAK1, GHRHR, NECTIN4, RHOQ, DEFB106B, RFX3, ETS2, FANCC, RRAGB, CHPF, FSTL3, CYB5R1, RASA3, CCL18,
NOTO, HDLBP, KRT16, RNF138, SMC5, SUV39H2, RNASEL, RBMXL1, UBA52, SLC22A13, OASL, ART4, IL2RG, NMUR2, EXOSC10, CLEC7A, BCL9L, UCA1, HDAC2, KDM4A, PAX7, NCOA1, RASAL1, F8A1, F8A2,
OVGP1, PPP4C, MMP21, METAP2, RNF6, LMO4, ITGA2B, CC2D1A, MYCBP2, MARS1, H6PD, KCNN4, RIPK2, HLCS, SKIL, TET3, SOX14, CDH11, UNG, MDC1, YWHAB, UNC45B, CCR1, ARHGAP21, PI4KB,
TYK2, KDM2B, CSF2RA, SEPTIN5, STING1, SLC26A2

Set: primary culture
Freshly isolated cultures from mammalian tissues are known as primary cultures until sub-cultured. At this stage, cells are usually heterogeneous but still closely represent the parent cell types as well as in the expression of tissue specific properties. After several sub-cultures onto fresh media, the cell line will either die out or transform to become a continuous cell line. Such cell lines show many alterations from the primary cultures including change in morphology, chromosomal variation and increase in capacity to give rise to tumors in hosts with week immune systems. (BRENDA Tissue and Enzyme Source Ontology, BTO_0001127)
